Organism: Homo sapiens
Source: Probes & Drugs

Targets (9):
- CYP1A2 (cytochrome P450 family 1 subfamily A member 2): biochemical pActivity 5.02
- CYP2B6 (cytochrome P450 family 2 subfamily B member 6): biochemical pActivity 4.72
- CYP2C19 (cytochrome P450 family 2 subfamily C member 19): biochemical pActivity 5.06
- CYP2C8 (cytochrome P450 family 2 subfamily C member 8): biochemical pActivity 5.04
- CYP2C9 (cytochrome P450 family 2 subfamily C member 9): biochemical pActivity 5.57
- CYP2D6 (cytochrome P450 family 2 subfamily D member 6 (gene/pseudogene)): biochemical pActivity 4.75
- CYP3A4 (cytochrome P450 family 3 subfamily A member 4): biochemical pActivity 5.11
- IDO1 (indoleamine 2,3-dioxygenase 1): cellular pActivity 8.28
- NR1I2 (nuclear receptor subfamily 1 group I member 2): biochemical pActivity 5.85

Compound: IDO-IN-2
